Transcription factor: HOXD9 (homeobox D9)
Organism: Homo sapiens
Source: TFLink, small-scale evidence

Targets (2):
- CDH1 (cadherin 1): inferred by curator [TRED]; PMID 17202159
- HOXD9 (homeobox D9): inferred by curator [TRED, TRRUST]; PMID 7926763, 17202159, 29087512
